Organism: Homo sapiens
Source: TFLink, small- and large-scale evidence (part 4 of 4)

Targets, continued:
SLAIN1, SLAIN2, SLBP, SLC10A1, SLC10A2, SLC10A3, SLC10A4, SLC10A7, SLC11A2, SLC12A2, SLC12A4, SLC12A5, SLC12A6, SLC12A7, SLC12A8, SLC12A9, SLC13A3, SLC13A5, SLC14A1, SLC15A4, SLC16A1, SLC16A10, SLC16A13, SLC16A2, SLC16A3,
SLC16A5, SLC16A6, SLC16A7, SLC16A9, SLC17A5, SLC17A7, SLC17A9, SLC18B1, SLC19A1, SLC19A2, SLC1A1, SLC1A2, SLC1A3, SLC1A4, SLC1A5, SLC1A6, SLC20A1, SLC20A2, SLC22A11, SLC22A14, SLC22A15, SLC22A17, SLC22A23, SLC22A3, SLC22A31,
SLC22A4, SLC22A5, SLC23A1, SLC23A2, SLC24A1, SLC25A1, SLC25A10, SLC25A11, SLC25A12, SLC25A13, SLC25A14, SLC25A15, SLC25A16, SLC25A17, SLC25A19, SLC25A20, SLC25A21, SLC25A22, SLC25A23, SLC25A24, SLC25A25, SLC25A27, SLC25A28, SLC25A29, SLC25A3,
SLC25A30, SLC25A32, SLC25A33, SLC25A35, SLC25A36, SLC25A37, SLC25A38, SLC25A39, SLC25A4, SLC25A40, SLC25A42, SLC25A44, SLC25A45, SLC25A48, SLC25A5, SLC25A51, SLC25A52, SLC25A6, SLC26A1, SLC26A11, SLC26A2, SLC26A5, SLC26A6, SLC27A1, SLC27A2,
SLC27A3, SLC27A4, SLC27A5, SLC27A6, SLC29A1, SLC29A2, SLC29A3, SLC2A1, SLC2A10, SLC2A11, SLC2A12, SLC2A13, SLC2A2, SLC2A3, SLC2A4, SLC2A4RG, SLC2A5, SLC2A6, SLC2A8, SLC2A9, SLC30A1, SLC30A2, SLC30A3, SLC30A4, SLC30A5,
SLC30A6, SLC30A7, SLC30A8, SLC31A1, SLC31A2, SLC33A1, SLC33A2, SLC35A1, SLC35A4, SLC35A5, SLC35B1, SLC35B2, SLC35B3, SLC35B4, SLC35C1, SLC35D1, SLC35D2, SLC35D3, SLC35E1, SLC35E2A, SLC35E2B, SLC35E3, SLC35E4, SLC35F2, SLC35F3,
SLC35F5, SLC35F6, SLC35G1, SLC35G2, SLC35G6, SLC35H1, SLC36A4, SLC37A1, SLC37A2, SLC37A3, SLC38A1, SLC38A10, SLC38A12, SLC38A2, SLC38A3, SLC38A4, SLC38A5, SLC38A6, SLC38A7, SLC38A8, SLC38A9, SLC39A1, SLC39A10, SLC39A11, SLC39A13,
SLC39A14, SLC39A3, SLC39A4, SLC39A6, SLC39A7, SLC39A8, SLC39A9, SLC3A2, SLC40A1, SLC41A1, SLC41A2, SLC41A3, SLC43A1, SLC43A2, SLC44A1, SLC44A2, SLC44A3, SLC45A1, SLC45A3, SLC45A4, SLC46A1, SLC46A2, SLC46A3, SLC47A1, SLC48A1,
SLC49A3, SLC49A4, SLC4A10, SLC4A11, SLC4A1AP, SLC4A2, SLC4A3, SLC4A4, SLC4A7, SLC4A8, SLC50A1, SLC51A, SLC51B, SLC52A2, SLC5A1, SLC5A11, SLC5A2, SLC5A3, SLC5A6, SLC5A9, SLC60A1, SLC60A2, SLC61A1, SLC66A1, SLC66A2,
SLC66A3, SLC67A1, SLC67A2, SLC68A1, SLC6A11, SLC6A14, SLC6A15, SLC6A16, SLC6A17, SLC6A19, SLC6A2, SLC6A6, SLC6A7, SLC6A9, SLC71A1, SLC71A2, SLC71A3P, SLC75A1, SLC7A1, SLC7A10, SLC7A2, SLC7A5, SLC7A6, SLC7A6OS, SLC7A7,
SLC7A8, SLC8A1, SLC8A2, SLC8A3, SLC8B1, SLC9A1, SLC9A2, SLC9A5, SLC9A6, SLC9A7, SLC9A8, SLC9B1, SLC9B2, SLC9C2, SLC9D1, SLCO1A2, SLCO2B1, SLCO3A1, SLCO4A1, SLCO5A1, SLF1, SLF2, SLFN12, SLFN13, SLFN5,
SLIRP, SLIRP-OT1, SLIT1, SLIT2, SLIT3, SLITRK4, SLITRK5, SLITRK6, SLK, SLMAP, SLTM, SLU7, SLURP2, SLX4, SLX4IP, SLX9, SMAD1, SMAD2, SMAD3, SMAD4, SMAD5, SMAD6, SMAD7, SMAGP, SMAP1,
SMAP2, SMARCA2, SMARCA4, SMARCA5, SMARCAD1, SMARCAL1, SMARCB1, SMARCC1, SMARCC2, SMARCD1, SMARCD2, SMARCD3, SMC1A, SMC2, SMC3, SMC4, SMC5, SMC6, SMCHD1, SMCO4, SMCR8, SMDT1, SMG1, SMG5, SMG6,
SMG7, SMG9, SMIM1, SMIM10, SMIM10L1, SMIM10L2A, SMIM10L2B, SMIM12, SMIM13, SMIM14, SMIM15, SMIM19, SMIM20, SMIM26, SMIM29, SMIM30, SMIM39, SMIM5, SMIM7, SMIM8, SMKR1, SMNDC1, SMPD1, SMPD2, SMPD3,
SMPD4, SMPDL3B, SMS, SMTN, SMU1, SMUG1, SMURF1, SMURF2, SMYD2, SMYD3, SMYD4, SMYD5, SNAI1, SNAI2, SNAI3, SNAP23, SNAP25, SNAP29, SNAP47, SNAPC1, SNAPC2, SNAPC3, SNAPC4, SNAPC5, SNAPIN,
SNCA, SNCB, SNCG, SND1, SNED1, SNIP1, SNN, SNORC, SNPH, SNRK, SNRNP200, SNRNP25, SNRNP27, SNRNP35, SNRNP40, SNRNP48, SNRNP70, SNRPA, SNRPA1, SNRPB, SNRPB2, SNRPC, SNRPD1, SNRPD2, SNRPD3,
SNRPE, SNRPF, SNRPG, SNRPN, SNTA1, SNTB2, SNTG1, SNTG2, SNU13, SNUPN, SNURF, SNW1, SNX1, SNX10, SNX11, SNX12, SNX13, SNX14, SNX15, SNX16, SNX17, SNX18, SNX19, SNX2, SNX21,
SNX22, SNX24, SNX25, SNX27, SNX29, SNX3, SNX30, SNX31, SNX32, SNX33, SNX4, SNX5, SNX6, SNX7, SNX8, SNX9, SOAT1, SOBP, SOCS1, SOCS2, SOCS3, SOCS4, SOCS5, SOCS6, SOCS7,
SOD1, SOD2, SOHLH1, SOHLH2, SON, SORBS1, SORBS2, SORBS3, SORCS3, SORD, SORL1, SORT1, SOS1, SOS2, SOST, SOSTDC1, SOWAHA, SOWAHB, SOWAHC, SOWAHD, SOX11, SOX12, SOX13, SOX14, SOX15,
SOX18, SOX2, SOX21, SOX30, SOX5, SOX6, SOX7, SOX9, SP1, SP100, SP140L, SP2, SP3, SP4, SP5, SP6, SP7, SP8, SP9, SPA17, SPAAR, SPACA5, SPACA6, SPACA9, SPAG1,
SPAG16, SPAG17, SPAG4, SPAG5, SPAG7, SPAG8, SPAG9, SPARC, SPART, SPAST, SPATA1, SPATA12, SPATA13, SPATA18, SPATA2, SPATA20, SPATA22, SPATA24, SPATA2L, SPATA33, SPATA4, SPATA6, SPATA6L, SPATA7, SPATC1L,
SPATS1, SPATS2, SPATS2L, SPC24, SPC25, SPCS1, SPCS2, SPCS3, SPDL1, SPDYA, SPDYC, SPECC1, SPECC1L, SPEF2, SPEG, SPEN, SPESP1, SPG11, SPG21, SPG7, SPHK1, SPHK2, SPI1, SPIB, SPICE1,
SPIDR, SPIN1, SPIN2B, SPIN3, SPIN4, SPINDOC, SPINK2, SPINK4, SPINK9, SPINT1, SPINT2, SPIRE1, SPIRE2, SPMAP2L, SPMIP4, SPMIP8, SPNS1, SPNS2, SPO11, SPOCD1, SPOCK1, SPOCK2, SPON2, SPOP, SPOPL,
SPOUT1, SPPL2A, SPPL2B, SPPL3, SPR, SPRED1, SPRED2, SPRED3, SPRING, SPRR2A, SPRR2D, SPRTN, SPRY1, SPRY2, SPRY4, SPRYD3, SPRYD4, SPRYD7, SPSB1, SPSB2, SPSB3, SPSB4, SPTAN1, SPTB, SPTBN1,
SPTBN4, SPTLC1, SPTLC2, SPTSSA, SPTSSB, SPTY2D1, SQLE, SQOR, SQSTM1, SRA1, SRBD1, SRCAP, SRCIN1, SRD5A1, SRD5A3, SREBF1, SREBF2, SREK1, SREK1IP1, SRF, SRFBP1, SRGAP1, SRGAP2, SRGAP2B, SRGAP2C,
SRGAP3, SRI, SRM, SRP14, SRP19, SRP54, SRP68, SRP72, SRP9, SRPK1, SRPK2, SRPRA, SRPRB, SRR, SRRD, SRRM1, SRRM2, SRRM3, SRRM4, SRRM5, SRRT, SRSF1, SRSF10, SRSF11, SRSF12,
SRSF2, SRSF3, SRSF4, SRSF5, SRSF6, SRSF7, SRSF8, SRSF9, SRXN1, SS18, SS18L1, SS18L2, SSB, SSBP1, SSBP2, SSBP3, SSBP4, SSC4D, SSC5D, SSH1, SSH2, SSH3, SSMEM1, SSNA1, SSPN,
SSR1, SSR3, SSR4, SSRP1, SSTR2, SSTR5, SSU72, SSX1, SSX2IP, SSX3, ST13, ST14, ST18, ST20, ST3GAL1, ST3GAL2, ST3GAL3, ST3GAL4, ST3GAL5, ST3GAL6, ST6GAL1, ST6GAL2, ST6GALNAC1, ST6GALNAC2, ST6GALNAC3,
ST6GALNAC4, ST6GALNAC6, ST7, ST7L, ST8SIA1, ST8SIA2, ST8SIA4, ST8SIA5, ST8SIA6, STAC, STAC2, STAG1, STAG2, STAG3, STAM, STAM2, STAMBP, STAP2, STARD10, STARD13, STARD3, STARD3NL, STARD4, STARD5, STARD6,
STARD7, STARD8, STARD9, STAT1, STAT2, STAT3, STAT5A, STAT5B, STAT6, STAU1, STAU2, STBD1, STC2, STEAP1, STEAP1B, STEAP2, STEAP3, STEAP4, STEEP1, STIL, STIM1, STIM2, STIMATE, STIMATE-MUSTN1, STIP1,
STK10, STK11, STK11IP, STK16, STK17A, STK17B, STK24, STK25, STK26, STK3, STK32A, STK32B, STK32C, STK33, STK35, STK36, STK38, STK38L, STK4, STK40, STKLD1, STMN1, STMN3, STMND1, STMP1,
STN1, STOM, STOML1, STOML2, STON1, STON2, STOX1, STOX2, STPG1, STPG2, STPG4, STRA6, STRADA, STRADB, STRAP, STRBP, STRIP1, STRIP2, STRN, STRN3, STRN4, STT3A, STT3B, STUB1, STUM,
STX10, STX11, STX12, STX16, STX16-NPEPL1, STX17, STX18, STX1A, STX1B, STX2, STX3, STX4, STX5, STX6, STX7, STX8, STXBP1, STXBP2, STXBP3, STXBP4, STXBP5, STXBP5L, STXBP6, STYX, STYXL1,
SUB1, SUCLA2, SUCLG1, SUCLG2, SUCO, SUDS3, SUFU, SUGCT, SUGP1, SUGP2, SUGT1, SULF1, SULF2, SULT1A1, SULT1A2, SULT2A1, SULT2B1, SULT6B1, SUMF2, SUMO1, SUMO2, SUMO3, SUN1, SUN2, SUN5,
SUOX, SUPT16H, SUPT20H, SUPT3H, SUPT4H1, SUPT5H, SUPT6H, SUPT7L, SUPV3L1, SURF1, SURF2, SURF4, SURF6, SUSD2, SUSD3, SUSD4, SUSD6, SUV39H1, SUV39H2, SUZ12, SV2B, SV2C, SVBP, SVIL, SVIP,
SVOP, SWAP70, SWI5, SWSAP1, SWT1, SYAP1, SYBU, SYCE1, SYCE1L, SYCE2, SYCE3, SYCN, SYCP2, SYCP2L, SYDE1, SYDE2, SYF2, SYK, SYMPK, SYN1, SYN2, SYN3, SYNC, SYNCRIP, SYNE1,
SYNE2, SYNE4, SYNGAP1, SYNGR1, SYNGR2, SYNGR3, SYNGR4, SYNJ1, SYNJ2, SYNJ2BP, SYNJ2BP-COX16, SYNM, SYNPO, SYNPO2, SYNRG, SYP, SYPL1, SYPL2, SYS1, SYS1-DBNDD2, SYT1, SYT10, SYT11, SYT12, SYT17,
SYT3, SYT5, SYT6, SYT7, SYT8, SYTL1, SYTL2, SYVN1, SZRD1, SZT2, TAB1, TAB2, TAB3, TACC1, TACC2, TACC3, TACO1, TACR1, TADA1, TADA2B, TADA3, TAF1, TAF10, TAF11, TAF12,
TAF13, TAF1A, TAF1B, TAF1C, TAF1D, TAF2, TAF3, TAF4, TAF4B, TAF5, TAF5L, TAF6, TAF6L, TAF7, TAF8, TAF9, TAF9B, TAFA2, TAFA3, TAFA5, TAFAZZIN, TAGLN, TAGLN2, TAL1, TALDO1,
TAMALIN, TAMM41, TANC1, TANGO2, TANGO6, TANK, TAOK1, TAOK2, TAOK3, TAP1, TAP2, TAPBP, TAPBPL, TAPT1, TARBP1, TARBP2, TARDBP, TARS1, TARS2, TARS3, TAS1R1, TAS2R1, TAS2R14, TASOR, TASOR2,
TASP1, TATDN1, TATDN2, TATDN3, TAX1BP3, TBC1D1, TBC1D10A, TBC1D10B, TBC1D10C, TBC1D12, TBC1D13, TBC1D14, TBC1D15, TBC1D16, TBC1D17, TBC1D2, TBC1D20, TBC1D22A, TBC1D22B, TBC1D23, TBC1D24, TBC1D25, TBC1D2B, TBC1D30, TBC1D31,
TBC1D32, TBC1D4, TBC1D5, TBC1D7, TBC1D8, TBC1D8B, TBC1D9, TBC1D9B, TBCA, TBCB, TBCC, TBCCD1, TBCD, TBCE, TBCEL, TBK1, TBKBP1, TBL1X, TBL1XR1, TBL2, TBL3, TBP, TBPL1, TBR1, TBX1,
TBX10, TBX18, TBX2, TBX21, TBX3, TBX5, TBX6, TBXA2R, TBXAS1, TC2N, TCAF1, TCAF2C, TCAIM, TCAP, TCEA1, TCEA2, TCEAL3, TCEAL4, TCEANC, TCEANC2, TCERG1, TCF12, TCF19, TCF20, TCF25,
TCF3, TCF4, TCF7, TCF7L1, TCF7L2, TCFL5, TCHP, TCIRG1, TCL1A, TCL1B, TCOF1, TCP1, TCP11L1, TCP11L2, TCTA, TCTN1, TCTN2, TCTN3, TDG, TDH, TDP1, TDP2, TDRD1, TDRD10, TDRD15,
TDRD3, TDRD5, TDRD7, TDRKH, TDRP, TEAD1, TEAD2, TEAD3, TEAD4, TEC, TECPR1, TECPR2, TECR, TEDC1, TEDC2, TEF, TEFM, TEKT1, TELO2, TEN1, TENM3, TENM4, TENT2, TENT4A, TENT4B,
TENT5A, TENT5B, TENT5C, TENT5D, TEP1, TEPSIN, TERF1, TERF2, TERF2IP, TERT, TES, TESC, TESK1, TESK2, TESMIN, TET1, TET2, TET3, TEX10, TEX101, TEX14, TEX15, TEX2, TEX22, TEX261,
TEX264, TEX30, TEX38, TEX9, TFAM, TFAP2A, TFAP2C, TFAP2E, TFAP4, TFB1M, TFB2M, TFCP2, TFCP2L1, TFDP1, TFDP2, TFE3, TFEB, TFF3, TFG, TFIP11, TFPI2, TFPT, TFR2, TFRC, TGDS,
TGFA, TGFB1, TGFB1I1, TGFB2, TGFB3, TGFBI, TGFBR1, TGFBR2, TGFBR3, TGFBR3L, TGFBRAP1, TGIF1, TGIF2, TGIF2-RAB5IF, TGM2, TGOLN2, TGS1, THADA, THAP1, THAP10, THAP11, THAP12, THAP2, THAP3, THAP4,
THAP5, THAP6, THAP7, THAP8, THAP9, THBD, THBS1, THBS3, THBS4, THEM4, THEM6, THNSL1, THNSL2, THOC1, THOC2, THOC3, THOC5, THOC6, THOC7, THOP1, THPO, THRA, THRAP3, THRB, THSD1,
THSD4, THSD7B, THSD8, THTPA, THUMPD1, THUMPD2, THUMPD3, THY1, THYN1, TIA1, TIAL1, TIAM1, TIAM2, TICAM1, TICAM2, TICRR, TIFA, TIGAR, TIGD1, TIGD2, TIGD3, TIGD4, TIGD5, TIGD6, TIGD7,
TIMCC, TIMELESS, TIMM10, TIMM10B, TIMM13, TIMM17A, TIMM17B, TIMM21, TIMM22, TIMM23, TIMM23B, TIMM29, TIMM44, TIMM50, TIMM8A, TIMM8B, TIMM9, TIMMDC1, TIMP1, TIMP2, TIMP3, TINAGL1, TINCR, TINF2, TIPARP,
TIPE1, TIPE3, TIPIN, TIPRL, TIRAP, TJAP1, TJP1, TJP2, TJP3, TK1, TK2, TKFC, TKT, TLCD1, TLCD2, TLCD3A, TLCD3B, TLCD4, TLCD4-RWDD3, TLCD5, TLDC2, TLE1, TLE2, TLE3, TLE4,
TLE5, TLE6, TLK1, TLK2, TLL1, TLL2, TLN1, TLN2, TLNRD1, TLR10, TLR5, TLX1, TM2D2, TM2D3, TM4SF1, TM4SF19, TM4SF4, TM6SF1, TM7SF2, TM7SF3, TM9SF1, TM9SF2, TM9SF3, TM9SF4, TMA16,
TMA7, TMBIM1, TMBIM4, TMBIM6, TMC4, TMC5, TMC6, TMC8, TMCC1, TMCC2, TMCC3, TMCO1, TMCO4, TMCO6, TMED1, TMED10, TMED2, TMED3, TMED4, TMED5, TMED7, TMED8, TMED9, TMEFF1, TMEM101,
TMEM102, TMEM105, TMEM106A, TMEM106B, TMEM106C, TMEM107, TMEM108, TMEM109, TMEM11, TMEM114, TMEM115, TMEM116, TMEM117, TMEM120A, TMEM120B, TMEM121, TMEM123, TMEM125, TMEM126A, TMEM126B, TMEM127, TMEM128, TMEM129, TMEM130, TMEM131,
TMEM131L, TMEM132A, TMEM132B, TMEM132E, TMEM134, TMEM135, TMEM138, TMEM139, TMEM141, TMEM143, TMEM144, TMEM145, TMEM147, TMEM14A, TMEM14B, TMEM14C, TMEM150A, TMEM151A, TMEM154, TMEM158, TMEM160, TMEM161A, TMEM161B, TMEM164, TMEM165,
TMEM167B, TMEM168, TMEM169, TMEM17, TMEM170A, TMEM170B, TMEM171, TMEM175, TMEM177, TMEM178B, TMEM179, TMEM179B, TMEM18, TMEM182, TMEM183A, TMEM184A, TMEM184B, TMEM184C, TMEM185A, TMEM185B, TMEM186, TMEM187, TMEM190, TMEM191B, TMEM191C,
TMEM192, TMEM198, TMEM200A, TMEM201, TMEM204, TMEM205, TMEM208, TMEM209, TMEM214, TMEM216, TMEM217, TMEM218, TMEM219, TMEM221, TMEM222, TMEM223, TMEM229B, TMEM230, TMEM231, TMEM232, TMEM237, TMEM238, TMEM239, TMEM242, TMEM243,
TMEM245, TMEM248, TMEM25, TMEM250, TMEM253, TMEM254, TMEM255A, TMEM255B, TMEM256, TMEM256-PLSCR3, TMEM258, TMEM259, TMEM260, TMEM263, TMEM265, TMEM266, TMEM267, TMEM271, TMEM273, TMEM275, TMEM33, TMEM35B, TMEM37, TMEM38A, TMEM38B,
TMEM39A, TMEM39B, TMEM41A, TMEM41B, TMEM42, TMEM43, TMEM44, TMEM45A, TMEM45B, TMEM47, TMEM50A, TMEM50B, TMEM51, TMEM52, TMEM53, TMEM54, TMEM59, TMEM59L, TMEM60, TMEM61, TMEM62, TMEM63A, TMEM63B, TMEM63C, TMEM64,
TMEM65, TMEM67, TMEM68, TMEM69, TMEM70, TMEM72, TMEM74, TMEM74B, TMEM79, TMEM80, TMEM82, TMEM86A, TMEM87A, TMEM87B, TMEM88, TMEM8B, TMEM9, TMEM91, TMEM92, TMEM95, TMEM97, TMEM98, TMEM9B, TMF1, TMIE,
TMIGD2, TMIGD3, TMOD1, TMOD2, TMOD3, TMPO, TMPPE, TMPRSS2, TMPRSS4, TMPRSS9, TMSB10, TMSB15A, TMSB15B, TMSB4X, TMT1A, TMT1B, TMTC1, TMTC2, TMTC3, TMTC4, TMUB1, TMUB2, TMX1, TMX2, TMX3,
TMX4, TNC, TNFAIP1, TNFAIP2, TNFAIP3, TNFAIP8, TNFRSF10A, TNFRSF10B, TNFRSF10C, TNFRSF10D, TNFRSF11A, TNFRSF11B, TNFRSF12A, TNFRSF13B, TNFRSF13C, TNFRSF19, TNFRSF1B, TNFRSF21, TNFSF12, TNFSF13, TNFSF4, TNFSF8, TNFSF9, TNIK, TNIP1,
TNIP2, TNK2, TNKS, TNKS2, TNNC1, TNNC2, TNNI2, TNNI3, TNNI3K, TNNT1, TNNT3, TNPO1, TNPO2, TNPO3, TNRC18, TNRC6B, TNRC6C, TNS1, TNS2, TNS3, TNS4, TNXB, TOB1, TOB2, TOE1,
TOGARAM1, TOGARAM2, TOLLIP, TOM1, TOM1L1, TOM1L2, TOMM20, TOMM20L, TOMM22, TOMM34, TOMM40, TOMM40L, TOMM5, TOMM6, TOMM7, TOMM70, TONSL, TOP1, TOP1MT, TOP2A, TOP2B, TOP3A, TOP3B, TOP6BL, TOPBP1,
TOR1A, TOR1AIP1, TOR1AIP2, TOR1B, TOR2A, TOR3A, TOR4A, TOX2, TOX4, TP53, TP53BP1, TP53BP2, TP53I11, TP53I13, TP53INP1, TP53INP2, TP53RK, TP53TG5, TP73, TPBG, TPCN1, TPCN2, TPD52, TPD52L1, TPD52L2,
TPGS1, TPGS2, TPI1, TPK1, TPM1, TPM3, TPM4, TPMT, TPP2, TPPP, TPPP3, TPR, TPRA1, TPRG1, TPRG1L, TPRKB, TPRN, TPST1, TPST2, TPT1, TPX2, TRA2A, TRA2B, TRABD, TRABD2A,
TRABD2B, TRADD, TRAF1, TRAF2, TRAF3, TRAF4, TRAF5, TRAF6, TRAF7, TRAFD1, TRAIP, TRAJ6, TRAJ7, TRAK1, TRAK2, TRAM1, TRAM1L1, TRAM2, TRAP1, TRAPPC1, TRAPPC10, TRAPPC11, TRAPPC12, TRAPPC13, TRAPPC14,
TRAPPC2, TRAPPC2B, TRAPPC2L, TRAPPC3, TRAPPC4, TRAPPC5, TRAPPC6A, TRAPPC6B, TRAPPC8, TRAPPC9, TRDMT1, TRERF1, TREX1, TREX2, TRGV1, TRGV8, TRHDE, TRIAP1, TRIB1, TRIB2, TRIB3, TRIM11, TRIM14, TRIM16L, TRIM21,
TRIM23, TRIM24, TRIM25, TRIM26, TRIM27, TRIM28, TRIM29, TRIM3, TRIM32, TRIM33, TRIM34, TRIM35, TRIM36, TRIM37, TRIM39, TRIM4, TRIM41, TRIM44, TRIM45, TRIM46, TRIM47, TRIM5, TRIM50, TRIM52, TRIM54,
TRIM56, TRIM58, TRIM59, TRIM6, TRIM6-TRIM34, TRIM60, TRIM61, TRIM62, TRIM63, TRIM65, TRIM66, TRIM67, TRIM68, TRIM69, TRIM7, TRIM71, TRIM8, TRIM9, TRIO, TRIOBP, TRIP10, TRIP11, TRIP12, TRIP13, TRIP4,
TRIP6, TRIQK, TRIR, TRIT1, TRMO, TRMT1, TRMT10A, TRMT10B, TRMT10C, TRMT11, TRMT112, TRMT13, TRMT1L, TRMT2A, TRMT2B, TRMT44, TRMT5, TRMT6, TRMT61A, TRMT61B, TRMU, TRNAU1AP, TRNP1, TRNT1, TRO,
TROAP, TRPA1, TRPC1, TRPC4, TRPC4AP, TRPM3, TRPM4, TRPM6, TRPM7, TRPS1, TRPT1, TRPV2, TRPV3, TRPV6, TRRAP, TRUB1, TRUB2, TSACC, TSC1, TSC2, TSC22D1, TSC22D2, TSC22D3, TSC22D4, TSEN15,
TSEN2, TSEN34, TSEN54, TSFM, TSGA10, TSGA10IP, TSHZ1, TSHZ2, TSHZ3, TSKU, TSLIG1, TSLIG2, TSLIG3A, TSLIG3C, TSLP, TSN, TSNARE1, TSNAX, TSNAX-DISC1, TSNAXIP1, TSPAN1, TSPAN10, TSPAN12, TSPAN13, TSPAN14,
TSPAN15, TSPAN16, TSPAN17, TSPAN3, TSPAN31, TSPAN33, TSPAN4, TSPAN5, TSPAN7, TSPAN9, TSPO2, TSPOAP1, TSPYL1, TSPYL2, TSPYL4, TSPYL5, TSPYL6, TSR1, TSR2, TSR3, TSSC4, TSSK3, TSSK6, TST, TSTD1,
TSTD2, TSTD3P, TTBK2, TTC1, TTC12, TTC13, TTC14, TTC16, TTC17, TTC19, TTC21A, TTC21B, TTC23, TTC24, TTC27, TTC28, TTC3, TTC31, TTC32, TTC33, TTC38, TTC39A, TTC39B, TTC39C, TTC4,
TTC6, TTC7A, TTC8, TTC9, TTC9B, TTC9C, TTF1, TTF2, TTI1, TTI2, TTK, TTL, TTLL1, TTLL11, TTLL12, TTLL13, TTLL3, TTLL4, TTLL5, TTLL6, TTLL7, TTLL9, TTN, TTPA, TTPAL,
TTYH1, TTYH2, TTYH3, TUB, TUBA1A, TUBA1B, TUBA1C, TUBA3C, TUBA4A, TUBA4B, TUBA8, TUBB, TUBB2A, TUBB3, TUBB4B, TUBB6, TUBB8, TUBD1, TUBE1, TUBG1, TUBG2, TUBGCP2, TUBGCP3, TUBGCP4, TUBGCP5,
TUBGCP6, TUFM, TUFT1, TULP2, TULP3, TULP4, TUSC1, TUSC2, TUSC3, TUT1, TUT4, TUT7, TVP23A, TVP23B, TVP23C, TWF1, TWF2, TWIST1, TWNK, TWSG1, TXLNA, TXLNB, TXLNG, TXN, TXN2,
TXNDC11, TXNDC12, TXNDC15, TXNDC16, TXNDC17, TXNDC5, TXNDC9, TXNIP, TXNL1, TXNL4A, TXNL4B, TXNRD1, TXNRD2, TXNRD3, TYK2, TYMP, TYMS, TYRO3, TYSND1, TYW1, TYW1B, TYW2, TYW3, TYW5, TZMP1,
U2AF1, U2AF1L4, U2AF2, U2SURP, UACA, UAP1, UAP1L1, UBA1, UBA2, UBA3, UBA52, UBA6, UBA7, UBAC1, UBAC2, UBALD1, UBALD2, UBAP1, UBAP2, UBAP2L, UBASH3A, UBASH3B, UBB, UBC, UBE2A,
UBE2B, UBE2C, UBE2D1, UBE2D2, UBE2D3, UBE2D4, UBE2E1, UBE2E2, UBE2E3, UBE2F, UBE2F-SCLY, UBE2G1, UBE2G2, UBE2H, UBE2I, UBE2J1, UBE2J2, UBE2K, UBE2L3, UBE2L5, UBE2L6, UBE2M, UBE2N, UBE2O, UBE2Q1,
UBE2Q2, UBE2Q2P16, UBE2QL1, UBE2R2, UBE2S, UBE2T, UBE2V1, UBE2V2, UBE2W, UBE2Z, UBE3A, UBE3B, UBE3C, UBE3D, UBE4A, UBE4B, UBFD1, UBIAD1, UBL3, UBL4A, UBL5, UBL7, UBLCP1, UBN1, UBN2,
UBOX5, UBP1, UBQLN1, UBQLN2, UBQLN4, UBR1, UBR2, UBR3, UBR4, UBR5, UBR7, UBTD1, UBTD2, UBTF, UBXN10, UBXN11, UBXN2A, UBXN2B, UBXN4, UBXN6, UBXN7, UCHL3, UCHL5, UCK1, UCK2,
UCKL1, UCN2, UCP2, UEVLD, UFC1, UFD1, UFL1, UFM1, UFSP1, UFSP2, UGCG, UGDH, UGGT1, UGGT2, UGP2, UGT1A10, UGT1A6, UGT8, UHRF1, UHRF2, UIMC1, ULBP1, ULBP2, ULBP3, ULK1,
ULK2, ULK3, ULK4, UMAD1, UMODL1, UMPS, UNC119, UNC13B, UNC13D, UNC45A, UNC50, UNC5A, UNC5B, UNC5C, UNC5CL, UNC5D, UNC79, UNC93B1, UNG, UNK, UNKL, UPB1, UPF1, UPF2, UPF3A,
UPF3B, UPK1A, UPK2, UPK3A, UPK3BL1, UPP1, UPP2, UPRT, UQCC1, UQCC2, UQCC3, UQCC4, UQCC5, UQCC6, UQCR10, UQCR11, UQCRB, UQCRC1, UQCRC2, UQCRFS1, UQCRH, UQCRQ, URB1, URB2, URGCP,
URGCP-MRPS24, URI1, URM1, UROD, UROS, USB1, USE1, USF1, USF2, USF3, USH1C, USHBP1, USO1, USP1, USP10, USP11, USP12, USP13, USP14, USP15, USP16, USP18, USP19, USP2, USP20,
USP21, USP22, USP24, USP25, USP27X, USP28, USP3, USP30, USP31, USP32, USP33, USP34, USP35, USP36, USP37, USP38, USP39, USP4, USP40, USP42, USP43, USP44, USP45, USP46, USP47,
USP48, USP49, USP5, USP51, USP53, USP54, USP6NL, USP7, USP8, USP9X, USP9Y, USPL1, UTP11, UTP14A, UTP15, UTP18, UTP20, UTP23, UTP25, UTP3, UTP4, UTP6, UTRN, UTS2B, UVRAG,
UVSSA, UXS1, UXT, VAC14, VAMP1, VAMP2, VAMP3, VAMP4, VAMP7, VAMP8, VANGL1, VANGL2, VAPA, VAPB, VARS1, VARS2, VASH1, VASH2, VASN, VASP, VAT1, VAV1, VAV2, VAV3, VAX1,
VAX2, VBP1, VCF1, VCF2, VCL, VCP, VCPIP1, VCPKMT, VDAC1, VDAC2, VDAC3, VDR, VEGFA, VEGFB, VEGFC, VENTX, VEZT, VGF, VGLL3, VGLL4, VHL, VILL, VIM, VIPAS39, VIPR1,
VIRMA, VKORC1, VKORC1L1, VLDLR, VMA12, VMA21, VMA22, VMAC, VMP1, VNN2, VOPP1, VPS11, VPS13A, VPS13B, VPS13C, VPS13D, VPS16, VPS18, VPS25, VPS26A, VPS26B, VPS26C, VPS28, VPS29, VPS33A,
VPS35, VPS35L, VPS36, VPS37A, VPS37B, VPS37C, VPS37D, VPS41, VPS45, VPS4A, VPS4B, VPS50, VPS51, VPS53, VPS54, VPS72, VPS8, VPS9D1, VRK1, VRK2, VRK3, VRTN, VSIG10, VSIG10L, VSIG8,
VSIR, VSNL1, VSTM2L, VTA1, VTCN1, VTI1A, VTI1B, VTN, VWA1, VWA3B, VWA5A, VWA5B2, VWA7, VWA8, VWCE, VWDE, WAC, WAPL, WARS1, WARS2, WAS, WASF1, WASF2, WASF3, WASHC3,
WASHC4, WASHC5, WASL, WBP1, WBP11, WBP1L, WBP2, WBP2NL, WBP4, WDCP, WDFY1, WDFY2, WDHD1, WDPCP, WDR1, WDR11, WDR12, WDR13, WDR17, WDR18, WDR19, WDR20, WDR24, WDR25, WDR26,
WDR27, WDR3, WDR31, WDR33, WDR35, WDR37, WDR38, WDR4, WDR41, WDR43, WDR44, WDR45, WDR45B, WDR47, WDR48, WDR5, WDR53, WDR54, WDR55, WDR59, WDR5B, WDR6, WDR62, WDR7, WDR70,
WDR73, WDR74, WDR75, WDR76, WDR77, WDR81, WDR82, WDR83, WDR87, WDR89, WDR90, WDR91, WDR93, WDR97, WDSUB1, WDTC1, WEE1, WFDC3, WFIKKN2, WFS1, WHAMM, WHR1, WHRN, WIPF2, WIPF3,
WIPI1, WIPI2, WIZ, WLS, WNK1, WNK2, WNK3, WNK4, WNT1, WNT10A, WNT10B, WNT16, WNT2B, WNT3, WNT3A, WNT5A, WNT6, WNT7A, WNT7B, WNT9A, WNT9B, WRAP53, WRAP73, WRN, WRNIP1,
WSB1, WSB2, WSCD1, WSCD2, WT1, WTAP, WTIP, WWC1, WWC2, WWC3, WWOX, WWP1, WWP2, WWTR1, XAB2, XAGE3, XAGE5, XBP1, XIAP, XK, XKR4, XKR6, XKR7, XKR8, XKR9,
XPA, XPC, XPNPEP1, XPNPEP3, XPO1, XPO4, XPO5, XPO6, XPO7, XPOT, XPR1, XRCC1, XRCC2, XRCC3, XRCC4, XRCC5, XRCC6, XRN1, XRN2, XRRA1, XTBD1, XXYLT1, XYLB, XYLT2, YAE1,
YAF2, YAP1, YARS1, YARS2, YBEY, YBX1, YBX2, YBX3, YDJC, YEATS2, YEATS4, YES1, YIF1A, YIF1B, YIPF1, YIPF2, YIPF3, YIPF4, YIPF5, YIPF6, YIPF7, YJU2, YJU2B, YKT6, YLPM1,
YME1L1, YOD1, YPEL1, YPEL2, YPEL3, YPEL4, YPEL5, YRDC, YTHDC1, YTHDC2, YTHDF1, YTHDF2, YTHDF3, YWHAB, YWHAE, YWHAG, YWHAH, YWHAQ, YWHAZ, YY1, YY1AP1, ZAP70, ZAR1, ZAR1L, ZBED1,
ZBED11, ZBED2, ZBED4, ZBED5, ZBED6, ZBED8, ZBED8L, ZBP1, ZBTB1, ZBTB10, ZBTB11, ZBTB12, ZBTB14, ZBTB16, ZBTB17, ZBTB18, ZBTB2, ZBTB20, ZBTB21, ZBTB22, ZBTB24, ZBTB25, ZBTB26, ZBTB3, ZBTB32,
ZBTB33, ZBTB34, ZBTB35, ZBTB37, ZBTB38, ZBTB39, ZBTB4, ZBTB40, ZBTB41, ZBTB42, ZBTB43, ZBTB44, ZBTB45, ZBTB46, ZBTB47, ZBTB48, ZBTB49, ZBTB5, ZBTB6, ZBTB7A, ZBTB7B, ZBTB7C, ZBTB8B, ZBTB9, ZC2HC1A,
ZC2HC1C, ZC3H10, ZC3H11A, ZC3H11D, ZC3H12A, ZC3H12C, ZC3H13, ZC3H14, ZC3H15, ZC3H18, ZC3H3, ZC3H6, ZC3H7A, ZC3H7B, ZC3H8, ZC3HAV1, ZC3HAV1L, ZC4H2, ZCCHC10, ZCCHC12, ZCCHC14, ZCCHC17, ZCCHC2, ZCCHC24, ZCCHC4,
ZCCHC7, ZCCHC8, ZCCHC9, ZCRB1, ZCWPW1, ZCWPW2, ZDBF2, ZDHHC1, ZDHHC11, ZDHHC12, ZDHHC13, ZDHHC14, ZDHHC16, ZDHHC17, ZDHHC18, ZDHHC2, ZDHHC20, ZDHHC21, ZDHHC22, ZDHHC23, ZDHHC24, ZDHHC3, ZDHHC4, ZDHHC5, ZDHHC6,
ZDHHC7, ZDHHC8, ZDHHC9, ZEB1, ZEB2, ZER1, ZFAND1, ZFAND2A, ZFAND2B, ZFAND3, ZFAND4, ZFAND5, ZFAND6, ZFAT, ZFHX2, ZFHX3, ZFHX4, ZFP1, ZFP14, ZFP2, ZFP28, ZFP30, ZFP36, ZFP36L1, ZFP36L2,
ZFP37, ZFP41, ZFP62, ZFP64, ZFP69, ZFP69B, ZFP82, ZFP90, ZFP91, ZFP91-CNTF, ZFPL1, ZFPM1, ZFPM2, ZFR, ZFR2, ZFTA, ZFTRAF1, ZFX, ZFY, ZFYVE1, ZFYVE16, ZFYVE19, ZFYVE21, ZFYVE26, ZFYVE27,
ZFYVE28, ZFYVE9, ZG16B, ZGLP1, ZGPAT, ZGRF1, ZHX1, ZHX1-C8orf76, ZHX2, ZHX3, ZIC1, ZIC2, ZIC4, ZIC5, ZIM2, ZKSCAN1, ZKSCAN2, ZKSCAN3, ZKSCAN4, ZKSCAN5, ZKSCAN8, ZMAT1, ZMAT2, ZMAT3, ZMAT5,
ZMIZ1, ZMIZ2, ZMPSTE24, ZMYM1, ZMYM2, ZMYM3, ZMYM4, ZMYM5, ZMYM6, ZMYND10, ZMYND11, ZMYND12, ZMYND15, ZMYND19, ZMYND8, ZNF10, ZNF100, ZNF101, ZNF106, ZNF107, ZNF112, ZNF114, ZNF117, ZNF12, ZNF121,
ZNF124, ZNF132, ZNF133, ZNF134, ZNF135, ZNF136, ZNF138, ZNF14, ZNF140, ZNF141, ZNF142, ZNF143, ZNF146, ZNF148, ZNF155, ZNF16, ZNF160, ZNF165, ZNF169, ZNF17, ZNF174, ZNF175, ZNF177, ZNF18, ZNF180,
ZNF181, ZNF182, ZNF184, ZNF185, ZNF189, ZNF19, ZNF195, ZNF197, ZNF2, ZNF20, ZNF200, ZNF202, ZNF207, ZNF211, ZNF212, ZNF213, ZNF214, ZNF215, ZNF217, ZNF219, ZNF221, ZNF222, ZNF223, ZNF224, ZNF225,
ZNF226, ZNF227, ZNF229, ZNF23, ZNF230, ZNF232, ZNF233, ZNF234, ZNF235, ZNF236, ZNF239, ZNF24, ZNF248, ZNF25, ZNF250, ZNF251, ZNF253, ZNF254, ZNF256, ZNF26, ZNF260, ZNF263, ZNF264, ZNF266, ZNF268,
ZNF273, ZNF274, ZNF275, ZNF276, ZNF277, ZNF28, ZNF280A, ZNF280B, ZNF280C, ZNF280D, ZNF281, ZNF282, ZNF283, ZNF284, ZNF285, ZNF286A, ZNF286B, ZNF287, ZNF292, ZNF296, ZNF3, ZNF30, ZNF300, ZNF302, ZNF304,
ZNF311, ZNF316, ZNF317, ZNF318, ZNF319, ZNF32, ZNF320, ZNF321P, ZNF322, ZNF324, ZNF324B, ZNF326, ZNF329, ZNF331, ZNF333, ZNF334, ZNF335, ZNF337, ZNF33A, ZNF33B, ZNF34, ZNF341, ZNF343, ZNF345, ZNF346,
ZNF347, ZNF35, ZNF350, ZNF354A, ZNF354B, ZNF354C, ZNF358, ZNF362, ZNF367, ZNF37A, ZNF382, ZNF383, ZNF384, ZNF385B, ZNF385C, ZNF391, ZNF394, ZNF395, ZNF396, ZNF397, ZNF398, ZNF404, ZNF407, ZNF408, ZNF41,
ZNF410, ZNF414, ZNF415, ZNF416, ZNF417, ZNF418, ZNF419, ZNF420, ZNF423, ZNF425, ZNF426, ZNF428, ZNF429, ZNF43, ZNF430, ZNF431, ZNF432, ZNF433, ZNF436, ZNF438, ZNF44, ZNF440, ZNF441, ZNF442, ZNF443,
ZNF444, ZNF445, ZNF446, ZNF449, ZNF45, ZNF451, ZNF454, ZNF460, ZNF461, ZNF462, ZNF468, ZNF470, ZNF471, ZNF473, ZNF48, ZNF480, ZNF483, ZNF484, ZNF485, ZNF487, ZNF488, ZNF490, ZNF491, ZNF493, ZNF496,
ZNF497, ZNF500, ZNF501, ZNF502, ZNF503, ZNF507, ZNF510, ZNF511, ZNF511-PRAP1, ZNF512, ZNF512B, ZNF513, ZNF514, ZNF516, ZNF517, ZNF518A, ZNF518B, ZNF519, ZNF521, ZNF524, ZNF525, ZNF526, ZNF527, ZNF528, ZNF529,
ZNF530, ZNF532, ZNF534, ZNF536, ZNF540, ZNF543, ZNF544, ZNF546, ZNF547, ZNF548, ZNF549, ZNF550, ZNF551, ZNF552, ZNF554, ZNF555, ZNF556, ZNF557, ZNF558, ZNF559, ZNF561, ZNF563, ZNF564, ZNF565, ZNF566,
ZNF567, ZNF568, ZNF569, ZNF57, ZNF570, ZNF571, ZNF572, ZNF573, ZNF574, ZNF575, ZNF576, ZNF578, ZNF579, ZNF580, ZNF581, ZNF582, ZNF583, ZNF584, ZNF585A, ZNF585B, ZNF586, ZNF587, ZNF587B, ZNF589, ZNF592,
ZNF593, ZNF594, ZNF595, ZNF596, ZNF597, ZNF598, ZNF599, ZNF600, ZNF605, ZNF606, ZNF607, ZNF608, ZNF609, ZNF610, ZNF611, ZNF614, ZNF615, ZNF616, ZNF618, ZNF619, ZNF620, ZNF621, ZNF622, ZNF623, ZNF624,
ZNF627, ZNF628, ZNF630, ZNF638, ZNF639, ZNF641, ZNF644, ZNF646, ZNF649, ZNF652, ZNF653, ZNF654, ZNF655, ZNF658, ZNF66, ZNF664, ZNF665, ZNF667, ZNF668, ZNF669, ZNF670, ZNF670-ZNF695, ZNF671, ZNF672, ZNF674,
ZNF675, ZNF677, ZNF678, ZNF680, ZNF681, ZNF682, ZNF684, ZNF687, ZNF688, ZNF689, ZNF69, ZNF691, ZNF692, ZNF695, ZNF696, ZNF697, ZNF699, ZNF7, ZNF70, ZNF700, ZNF701, ZNF703, ZNF704, ZNF706, ZNF707,
ZNF708, ZNF709, ZNF71, ZNF710, ZNF711, ZNF713, ZNF717, ZNF718, ZNF721, ZNF726, ZNF727, ZNF732, ZNF736, ZNF738, ZNF74, ZNF740, ZNF746, ZNF747, ZNF749, ZNF75A, ZNF75D, ZNF76, ZNF761, ZNF763, ZNF764,
ZNF765, ZNF766, ZNF768, ZNF77, ZNF770, ZNF771, ZNF773, ZNF774, ZNF775, ZNF777, ZNF778, ZNF780A, ZNF780B, ZNF781, ZNF782, ZNF783, ZNF784, ZNF785, ZNF786, ZNF787, ZNF788P, ZNF789, ZNF79, ZNF790, ZNF791,
ZNF792, ZNF793, ZNF799, ZNF8, ZNF800, ZNF805, ZNF808, ZNF81, ZNF813, ZNF816, ZNF821, ZNF823, ZNF827, ZNF829, ZNF83, ZNF830, ZNF835, ZNF836, ZNF837, ZNF839, ZNF84, ZNF841, ZNF843, ZNF844, ZNF845,
ZNF846, ZNF852, ZNF860, ZNF862, ZNF865, ZNF875, ZNF878, ZNF879, ZNF880, ZNF888, ZNF891, ZNF91, ZNF92, ZNF93, ZNF98, ZNFX1, ZNG1A, ZNG1B, ZNG1C, ZNG1E, ZNHIT1, ZNHIT2, ZNHIT3, ZNHIT6, ZNRD2,
ZNRF1, ZNRF2, ZNRF3, ZP3, ZPR1, ZRANB3, ZRSR2, ZSCAN1, ZSCAN10, ZSCAN12, ZSCAN16, ZSCAN18, ZSCAN2, ZSCAN20, ZSCAN21, ZSCAN22, ZSCAN23, ZSCAN25, ZSCAN26, ZSCAN29, ZSCAN30, ZSCAN31, ZSCAN32, ZSCAN5A, ZSCAN9,
ZSWIM1, ZSWIM3, ZSWIM4, ZSWIM5, ZSWIM6, ZSWIM7, ZSWIM8, ZSWIM9, ZUP1, ZW10, ZWILCH, ZWINT, ZXDC, ZYG11A, ZYG11B, ZYX, ZZEF1, ZZZ3

Transcription factor: NRF1 (nuclear respiratory factor 1)
